Organism: Homo sapiens
Source: Harmonizome dataset DISEASES Text-mining Gene-Disease Association Evidence Scores
Set type: disease
Association: gene-disease associations from automated text-mining of biomedical literature
Measurement: association by text-mining

Genes (25):
TUBE1 HES5 TSPAN8 PRSS1 SPINK1 MAT1A ALPG ALPP ALPL IDH2 FGF10 IDH1 SLC17A5 ATP12A ATP4A PER3 NRP1 SFTPD WDFY2 CFTR HTR3A EDA PIGA AFP AVP

Gene set: duodenal obstruction
